# pharyngeal lumen

Organism: Caenorhabditis elegans
Source: WormEnrichr library Anatomy GeneRIF
Set type: genes linked to the term through PubMed papers that mention both

Genes (10):
calu-1 ceh-28 chs-1 chs-2 hlh-6 lam-3 lec-10 lec-6 pgp-5 wrt-5
